NFYB (part 2 of 3)
Homo sapiens, Harmonizome dataset ENCODE Transcription Factor Targets

nuclear transcription factor Y, beta. The protein encoded by this gene is one subunit of a trimeric complex, forming a highly conserved transcription factor that binds with high specificity to CCAAT motifs in the promoter regions in a variety of genes. This gene product, subunit B, forms a tight dimer with the C subunit, a prerequisite for subunit A association. The resulting trimer binds to DNA with high specificity and affinity. Subunits B and C each contain a histone-like motif. Observation of the histone nature of these subunits is supported by two types of evidence; protein sequence alignments and experiments with mutants. [provided by RefSeq, Jul 2008] (NCBI Entrez Gene Database, 4801)

Link: http://www.ncbi.nlm.nih.gov/gene/4801
Set type: transcription factor
Association: target gene-transcription factor associations by binding of transcription factor near transcription start site of gene
Measurement: transcription factor DNA-binding by ChIP-seq

Genes, continued:
HEXB, HEXIM1, HEXIM2, HEY1, HEY2, HFM1, HGS, HHEX, HIBADH, HIBCH, HIC1, HIF1A, HIF1A-AS2, HIF3A, HIGD1A, HIGD2A, HIKESHI, HINFP, HINT2, HIP1, HIRA, HIRIP3, HIVEP1, HIVEP2, HIVEP3,
HJURP, HJV, HK2, HLA-DPB2, HLA-DQA1, HLA-E, HLA-L, HLCS, HLF, HLTF, HLX, HMBOX1, HMBS, HMCES, HMCN1, HMG20A, HMG20B, HMGA1, HMGB1, HMGB2, HMGB3, HMGCL, HMGCR, HMGCS1, HMGN1,
HMGN2, HMGN3, HMMR, HMOX2, HMSD, HMX2, HNRNPA0, HNRNPA1, HNRNPA1L2, HNRNPA1P10, HNRNPA2B1, HNRNPA3, HNRNPAB, HNRNPC, HNRNPD, HNRNPDL, HNRNPF, HNRNPH2, HNRNPK, HNRNPLL, HNRNPM, HNRNPR, HNRNPU, HNRNPUL1, HNRNPUL2,
HNRNPUL2-BSCL2, HOGA1, HOMEZ, HOOK1, HOTAIRM1, HOXA1, HOXA4, HOXA5, HOXB13, HOXB2, HOXB4, HOXB6, HOXB7, HOXB9, HOXC10, HOXC12, HOXC13, HOXC4, HOXC5, HOXC6, HOXC9, HOXD1, HOXD13, HP1BP3, HPCAL4,
HPDL, HPGD, HPS1, HPS3, HPS4, HPSE2, HRAS, HRH1, HRH3, HS2ST1, HS3ST3A1, HS3ST3B1, HSBP1, HSCB, HSD17B10, HSD17B11, HSD17B12, HSD17B14, HSD17B4, HSD17B7P2, HSDL2, HSF1, HSF2, HSF2BP, HSF4,
HSP90AB1, HSP90B1, HSPA13, HSPA14, HSPA1L, HSPA2, HSPA4L, HSPA5, HSPA8, HSPA9, HSPB6, HSPBAP1, HSPBP1, HSPD1, HSPE1, HSPE1-MOB4, HSPH1, HTRA2, HTT, HTT-AS, HUS1, HYAL3, HYCC1, HYCC2, HYDIN,
HYI, HYKK, HYOU1, IARS1, IARS2, IBA57, IBTK, ICA1, ICAM2, ICAM4, ICAM5, ICE1, ICE2, ID1, ID2, ID4, IDH2, IDH3A, IDH3B, IDH3G, IDI1, IER2, IER3, IER3IP1, IER5,
IER5L, IFFO1, IFI27L1, IFI27L2, IFI30, IFI6, IFIT1, IFIT2, IFITM1, IFNGR1, IFNLR1, IFRD1, IFT122, IFT140, IFT172, IFT20, IFT27, IFT38, IFT43, IFT46, IFT56, IFT57, IFT74, IGBP1, IGDCC4,
IGF1, IGF2BP3, IGFBPL1, IGFLR1, IGLON5, IGSF9, IGSF9B, IK, IKBIP, IKBKE, IKBKG, IL10RA, IL11, IL11RA, IL15, IL17A, IL17RC, IL18, IL1RAP, IL20RB, IL21R, IL23R, IL24, IL27RA, IL2RB,
IL2RG, IL36G, IL4I1, IL5RA, IL6ST, IL7, ILF2, ILF3, ILK, ILKAP, ILRUN, IMMP1L, IMMP2L, IMMT, IMP3, IMP4, IMPA2, INAFM1, INAVA, INCENP, ING1, ING2, ING3, ING5, INHBE,
INIP, INKA1, INKA2, INO80, INO80E, INPP5A, INPP5F, INPP5K, INPPL1, INSIG1, INSIG2, INSM2, INTS10, INTS11, INTS13, INTS14, INTS2, INTS3, INTS4, INTS6, INTS6L, INTS7, INTS8, INTS9, INTU,
INVS, IP6K1, IP6K2, IPMK, IPO11, IPO8, IPO9, IQCB1, IQCH, IQGAP1, IQGAP2, IQSEC1, IQUB, IRAG2, IRAK3, IRAK4, IRF1, IRF2, IRF2BP1, IRF2BP2, IRF2BPL, IRF4, IRF6, IRF7, IRF8,
IRGM, IRGQ, IRS2, IRX3, IRX5, ISCA1, ISCA2, ISCU, ISG20, ISG20L2, ISL1, ISL2, ISOC1, ISOC2, IST1, ISX, ISY1, ISY1-RAB43, ISYNA1, ITFG1, ITFG2, ITGA1, ITGAL, ITGB1BP1, ITGB6,
ITGB7, ITGB8, ITIH5, ITM2C, ITPA, ITPK1, ITPKC, ITPR2, ITPR3, ITPRID1, ITSN1, IVD, IVNS1ABP, IWS1, IZUMO1, IZUMO4, JAG2, JAK2, JAK3, JAKMIP1, JAKMIP2, JARID2, JMJD6, JMJD8, JOSD1,
JOSD2, JPH2, JPT1, JPT2, JRKL, JTB, JUN, JUNB, JUND, JUP, KAAG1, KANK3, KANSL1L, KANSL2, KAT2B, KAT5, KAT6A, KAT6B, KAT7, KAT8, KATNA1, KATNAL2, KATNB1, KATNIP, KAZN,
KBTBD13, KBTBD2, KBTBD3, KBTBD8, KCNA6, KCNA7, KCNAB2, KCNC3, KCNC4, KCNE4, KCNH2, KCNH5, KCNJ10, KCNJ18, KCNJ2, KCNJ8, KCNK1, KCNN2, KCNN3, KCNQ1OT1, KCNQ5, KCTD16, KCTD2, KCTD20, KCTD21,
KCTD5, KCTD6, KCTD7, KCTD8, KCTD9, KDELR2, KDM1A, KDM1B, KDM3A, KDM4A, KDM4B, KDM4C, KDM4D, KDM5A, KDM5C, KDM6A, KGD4, KHDC1L, KHDC4, KHDRBS1, KHDRBS2, KHK, KHSRP, KIAA0232, KIAA0319L,
KIAA0586, KIAA0753, KIAA0825, KIAA1328, KIAA1586, KIF11, KIF14, KIF16B, KIF18A, KIF18B, KIF1B, KIF20A, KIF20B, KIF21A, KIF21B, KIF22, KIF23, KIF24, KIF26B, KIF27, KIF2A, KIF2C, KIF4A, KIF5B, KIF6,
KIFAP3, KIFBP, KIT, KL, KLC4, KLF10, KLF11, KLF13, KLF15, KLF16, KLF2, KLF5, KLF6, KLF7, KLF8, KLF9, KLHDC10, KLHDC2, KLHDC3, KLHDC9, KLHL12, KLHL22, KLHL24, KLHL25, KLHL26,
KLHL28, KLHL29, KLHL5, KLHL6, KLK11, KLK12, KLLN, KLRD1, KLRF1, KLRG2, KMT2A, KMT2E, KMT5A, KMT5B, KMT5C, KNL1, KNTC1, KPNA2, KPNA3, KPNA4, KPNA6, KPNB1, KRABD5, KRAS, KRCC1,
KRI1, KRIT1, KRR1, KRT18, KRT19, KRT8, KRTAP19-7, KRTAP23-1, KRTAP6-1, KSR1, KXD1, KYAT1, KYAT3, KYNU, L2HGDH, L3MBTL2, LACTB2, LAGE3, LAMP1, LAMP2, LAMP3, LAMP5, LAMTOR1, LAMTOR4, LAMTOR5,
LANCL1, LAP3, LAPTM4A, LAPTM5, LARGE1, LARP1, LARP1B, LARP7, LARS1, LARS2, LAS1L, LASP1, LATS1, LBH, LBR, LCA5, LCLAT1, LCMT1, LCMT2, LCN15, LCOR, LCORL, LCP1, LDAH, LDB1,
LDHA, LDHB, LDHD, LDLR, LEKR1, LEMD2, LEMD3, LENG1, LENG8, LENG9, LEPR, LEPROT, LETM1, LETM2, LETMD1, LGALS1, LGALS3BP, LGMN, LGR4, LHX1, LHX2, LHX5, LIAS, LIG3, LIMA1,
LIMD1, LIMD2, LIN28A, LIN28B, LIN37, LIN52, LIN54, LIN7B, LIN7C, LIN9, LINC00051, LINC00111, LINC00235, LINC00240, LINC00265, LINC00336, LINC00339, LINC00426, LINC00471, LINC00472, LINC00473, LINC00526, LINC00652, LINC01011, LINC01148,
LINC01465, LINC01548, LINC01554, LINC01555, LINC01630, LINC02381, LINC02716, LINC02872, LINC02909, LINC02913, LINC03033, LINC03040, LINS1, LIPA, LIPG, LIPK, LIPT2, LITAF, LIX1L, LLGL1, LLGL2, LMAN1, LMAN2, LMAN2L, LMBR1L,
LMBRD2, LMCD1, LMF2, LMLN, LMNA, LMNB1, LMNTD2, LMO2, LMO4, LMOD1, LMTK2, LMTK3, LNP1, LNPEP, LNPK, LNX2, LOC100126784, LOC100129034, LOC100129083, LOC100129361, LOC100129518, LOC100129917, LOC100129931, LOC100130093, LOC100130238,
LOC100130331, LOC100130451, LOC100130691, LOC100130950, LOC100131257, LOC100131289, LOC100131564, LOC100132111, LOC100132891, LOC100133315, LOC100270804, LOC100272217, LOC100286922, LOC100287015, LOC100287944, LOC100288069, LOC100288181, LOC100288846, LOC100289230, LOC100289361, LOC100289511, LOC100289561, LOC100379224, LOC100499484, LOC100505666,
LOC100505782, LOC100506023, LOC100506136, LOC100506207, LOC100506368, LOC100506422, LOC100506746, LOC100506801, LOC100506804, LOC100506844, LOC100507156, LOC100507217, LOC100507346, LOC100507373, LOC100507462, LOC100507501, LOC100507557, LOC100507564, LOC100507577, LOC100507600, LOC100630918, LOC100630923, LOC143666, LOC145837, LOC148413,
LOC148709, LOC150776, LOC153684, LOC155060, LOC256880, LOC283194, LOC283335, LOC283710, LOC284023, LOC284648, LOC285074, LOC285484, LOC285627, LOC286059, LOC286190, LOC286367, LOC339166, LOC339666, LOC339803, LOC339807, LOC339874, LOC344967, LOC388553, LOC389247, LOC389705,
LOC391322, LOC400548, LOC400958, LOC439994, LOC440461, LOC440600, LOC440700, LOC441601, LOC441666, LOC442028, LOC554206, LOC642236, LOC642846, LOC643406, LOC643441, LOC643486, LOC643542, LOC644656, LOC644961, LOC645513, LOC646626, LOC647323, LOC648691, LOC648987, LOC650226,
LOC652276, LOC653712, LOC727710, LOC729506, LOC730101, LOC730159, LOC81691, LOC90246, LOC93622, LOH12CR2, LONRF1, LONRF3, LORICRIN, LPAR4, LPCAT3, LPCAT4, LPIN2, LPL, LPXN, LRAT, LRATD1, LRBA, LRCH4, LRFN4, LRIF1,
LRIG1, LRIG2, LRIG3, LRP10, LRP12, LRP2BP, LRP6, LRP8, LRPPRC, LRR1, LRRC14, LRRC20, LRRC23, LRRC26, LRRC27, LRRC28, LRRC40, LRRC45, LRRC4C, LRRC56, LRRC8A, LRRC8B, LRRC8C, LRRC8C-DT, LRRC8D,
LRRCC1, LRRFIP2, LRRIQ1, LRRN3, LRRN4, LRSAM1, LRTOMT, LSM1, LSM10, LSM14A, LSM14B, LSM3, LSM4, LSM5, LSM6, LSM7, LSP1, LSR, LSS, LTAP1, LTBP1, LTBP4, LTK, LTN1, LTO1,
LTV1, LUC7L2, LUZP6, LXN, LY75, LY75-CD302, LY86, LY9, LY96, LYAR, LYPD3, LYPD4, LYPD6, LYPLA1, LYPLAL1, LYRM1, LYRM2, LYRM7, LYSMD1, LYSMD3, LYSMD4, LYST, LZIC, LZTFL1, LZTR1,
M6PR, MAB21L3, MACF1, MACIR, MACO1, MACROD1, MACROD2, MAD1L1, MAD2L1, MAD2L1BP, MADD, MAEA, MAEL, MAF, MAF1, MAFA, MAFB, MAFF, MAGEA11, MAGEF1, MAGI1, MAGI3, MAGOH, MAGOHB, MAGT1,
MAIP1, MAK, MALAT1, MAML1, MAML2, MAMSTR, MAN1A1, MAN1A2, MAN1B1, MAN1C1, MAN2A1, MAN2B1, MAN2B2, MAN2C1, MANBAL, MANEA, MANF, MAP1B, MAP1LC3B, MAP1LC3B2, MAP2K1, MAP2K3, MAP3K11, MAP3K12, MAP3K13,
MAP3K14, MAP3K20-AS1, MAP3K3, MAP3K7, MAP3K7CL, MAP3K8, MAP3K9, MAP4, MAP4K1, MAP4K2, MAP4K4, MAP9, MAPDA, MAPK1, MAPK6, MAPK7, MAPK8, MAPK8IP3, MAPK9, MAPKAP1, MAPKAPK2, MAPKAPK3, MAPKBP1, MAPRE1, MARCHF2,
MARCHF3, MARCHF5, MARCKS, MARCKSL1, MARF1, MARK2, MARK3, MARS2, MAST3, MAST4, MASTL, MAT2A, MAT2B, MATCAP1, MATCAP2, MAU2, MAVS, MAZ, MB, MBD1, MBD2, MBD3, MBD4, MBD5, MBIP,
MBLAC2, MBNL1, MBNL2, MBOAT1, MBOAT2, MBOAT7, MBTD1, MC1R, MC4R, MCAM, MCCC1, MCCC2, MCEE, MCL1, MCM10, MCM2, MCM3, MCM3AP, MCM3AP-AS1, MCM4, MCM5, MCM6, MCM7, MCM8, MCMBP,
MCPH1, MCTS1, MCTS2, MCU, MCUR1, MDC1, MDH1, MDM2, MDM4, MDN1, ME2, MEA1, MEAK7, MECP2, MECR, MED13, MED13L, MED17, MED18, MED19, MED21, MED22, MED24, MED25, MED29,
MED30, MED7, MED8, MEF2A, MEF2B, MEF2D, MEGF8, MEGF9, MEIG1, MEIOC, MEIS1, MELTF-AS1, MEMO1, MEN1, MEOX1, MEPCE, MESD, METAP1D, METAP2, METRN, METTL1, METTL13, METTL14, METTL15, METTL16,
METTL17, METTL23, METTL25B, METTL27, METTL2B, METTL8, METTL9, MEX3B, MEX3C, MEX3D, MFAP1, MFAP3, MFAP3L, MFN1, MFN2, MFNG, MFSD1, MFSD11, MFSD12, MFSD2A, MFSD8, MGA, MGAT2, MGAT4A, MGC72080,
MGME1, MGRN1, MGST3, MIA2, MIA3, MIB1, MIB2, MICAL2, MICALL2, MICOS10, MICOS10-NBL1, MICU1, MICU2, MID1IP1, MID2, MIDN, MIEF1, MIEF2, MIER1, MIER2, MIER3, MIGA2, MIIP, MIMS1, MINDY1,
MINDY2, MIPOL1, MIR10A, MIR1179, MIR1204, MIR1207, MIR1229, MIR1238, MIR1245A, MIR1245B, MIR1250, MIR1260B, MIR1281, MIR1282, MIR1287, MIR129-2, MIR1292, MIR1295A, MIR1297, MIR130B, MIR135B, MIR141, MIR142, MIR144, MIR1471,
MIR148A, MIR150, MIR1539, MIR17HG, MIR181A2HG, MIR182, MIR1827, MIR1908, MIR191, MIR192, MIR193B, MIR21, MIR210, MIR210HG, MIR2110, MIR223, MIR22HG, MIR23A, MIR23AHG, MIR24-2, MIR27A, MIR301B, MIR302A, MIR302B, MIR302C,
MIR302D, MIR3143, MIR3153, MIR3155A, MIR3155B, MIR3175, MIR3178, MIR3185, MIR3188, MIR3190, MIR3191, MIR3193, MIR3199-1, MIR3199-2, MIR3202-1, MIR3202-2, MIR320A, MIR339, MIR345, MIR3610, MIR3613, MIR3615, MIR3616, MIR3621, MIR3646,
MIR3648-1, MIR3651, MIR3652, MIR3655, MIR3656, MIR365A, MIR3661, MIR3662, MIR3665, MIR367, MIR3687-1, MIR3714, MIR378D2, MIR3912, MIR3913-1, MIR3913-2, MIR3917, MIR3939, MIR3945, MIR425, MIR4258, MIR4268, MIR4273, MIR4289, MIR4303,
MIR4314, MIR4426, MIR4434, MIR4442, MIR4449, MIR4453, MIR4453HG, MIR4457, MIR4464, MIR4466, MIR4468, MIR4470, MIR4471, MIR4479, MIR4482, MIR4484, MIR4486, MIR449B, MIR449C, MIR4505, MIR4513, MIR4514, MIR451A, MIR451B, MIR4521,
MIR4522, MIR4526, MIR4530, MIR4637, MIR4651, MIR4658, MIR4665, MIR4681, MIR4683, MIR4687, MIR4703, MIR4716, MIR4726, MIR4732, MIR4734, MIR4736, MIR4739, MIR4754, MIR4756, MIR4781, MIR4784, MIR484, MIR549A, MIR564, MIR575,
MIR613, MIR615, MIR632, MIR636, MIR638, MIR639, MIR658, MIR663A, MIR675, MIR760, MIR766, MIR9-1, MIR9-3, MIR92B, MIR933, MIRLET7A2, MIRLET7C, MIRLET7I, MIS12, MIS18BP1, MISP, MITD1, MIX23, MKI67, MKKS,
MKLN1, MKRN1, MLEC, MLF1, MLF2, MLH1, MLLT1, MLLT10P1, MLLT11, MLLT3, MLST8, MLX, MLXIP, MLXIPL, MLYCD, MMAB, MMACHC, MMADHC, MMD, MME, MMS19, MMS22L, MMUT, MNMIP1, MNS1,
MNT, MNX1, MOB1A, MOB3A, MOB3B, MOB4, MOCS1, MON1A, MON1B, MON2, MORC2, MORC3, MORF4L1, MORF4L2, MORN1, MORN2, MORN4, MORN5, MOSPD2, MOSPD3, MOXD2P, MPC1, MPC2, MPHOSPH10, MPHOSPH8,
MPI, MPND, MPO, MPP1, MPRIP, MPST, MPV17, MPV17L2, MPZL1, MPZL2, MR1, MRE11, MRM1, MRM3, MROH8, MRPL11, MRPL13, MRPL15, MRPL18, MRPL2, MRPL23-AS1, MRPL27, MRPL28, MRPL30, MRPL32,
MRPL34, MRPL35, MRPL36, MRPL37, MRPL4, MRPL40, MRPL41, MRPL46, MRPL47, MRPL48, MRPL49, MRPL50, MRPL51, MRPL53, MRPL54, MRPL55, MRPL58, MRPS11, MRPS12, MRPS14, MRPS15, MRPS16, MRPS17, MRPS18A, MRPS18C,
MRPS25, MRPS26, MRPS27, MRPS28, MRPS30, MRPS35, MRPS9, MRRF, MRS2, MRTFA, MS4A5, MSANTD4, MSC, MSH2, MSH3, MSH6, MSI2, MSL2, MSL3, MSMO1, MSN, MSRA, MSRB1, MSTO1, MSTO2P,
MSX1, MSX2, MT1DP, MT2A, MTA2, MTA3, MTAP, MTARC1, MTBP, MTCH2, MTCP1, MTDH, MTERF2, MTF1, MTF2, MTFP1, MTFR1, MTFR2, MTHFD1, MTHFD2, MTHFR, MTHFSD, MTIF3, MTM1, MTMR11,
MTMR12, MTMR14, MTMR4, MTMR6, MTNAP1, MTO1, MTOR, MTPN, MTR, MTRES1, MTREX, MTRF1L, MTRFR, MTRR, MTTP, MTURN, MTX2, MUC1, MUC13, MUM1, MUS81, MUTYH, MVB12A, MVD, MVK,
MXD1, MXD3, MXD4, MYADM, MYBL1, MYBPC2, MYC, MYCBP, MYD88, MYDGF, MYEOV, MYH10, MYH14, MYH7B, MYH9, MYL1, MYL12A, MYL4, MYL6, MYL6B, MYLIP, MYLK, MYLK-AS1, MYO18A, MYO19,
MYO1E, MYO1G, MYO1H, MYO5C, MYO9A, MYORG, MYPOP, MYRF-AS1, MYRIP, MZB1, MZT1, MZT2A, N4BP1, N4BP2, N4BP2L1, N4BP2L2, N4BP3, NAA10, NAA11, NAA15, NAA16, NAA35, NAA38, NAA40, NAA50,
NAA60, NAA80, NAB2, NABP1, NABP2, NACA, NACAD, NACC1, NACC2, NADK, NADK2, NADSYN1, NAGA, NAGLU, NAIF1, NAMPT, NANOS1, NANP, NANS, NAP1L3, NAP1L4, NAP1L5, NAPA, NAPB, NAPRT,
NAPSA, NARF, NARS1, NASP, NAT10, NAT9, NATD1, NAXD, NBEAL1, NBEAL2, NBPF1, NBPF3, NBR1, NBR2, NCALD, NCAM2, NCAPD2, NCAPD3, NCAPG, NCAPG2, NCAPH, NCAPH2, NCBP1, NCBP2, NCDN,
NCEH1, NCF2, NCF4, NCK1, NCKAP1L, NCKAP5L, NCOA2, NCOA3, NCOR2, NCSTN, NDE1, NDEL1, NDFIP1, NDFIP2, NDRG1, NDST2, NDST4, NDUFA1, NDUFA10, NDUFA11, NDUFA2, NDUFA3, NDUFA6, NDUFA8, NDUFAB1,
NDUFAF1, NDUFAF2, NDUFAF3, NDUFAF7, NDUFAF8, NDUFB1, NDUFB10, NDUFB11, NDUFB2, NDUFB3, NDUFB5, NDUFC1, NDUFS2, NDUFS5, NDUFS6, NDUFS7, NDUFS8, NDUFV1, NDUFV3, NEAT1, NEDD4, NEDD4L, NEDD9, NEK1, NEK10,
NEK2, NEK7, NEK8, NELFA, NEMP1, NEMP2, NET1, NEU1, NEU3, NEURL3, NEURL4, NEUROD4, NEUROG2, NF2, NFATC2IP, NFATC3, NFATC4, NFE2L1, NFIA, NFIB, NFIL3, NFKB2, NFKBIA, NFKBIB, NFKBIL1,
NFKBIZ, NFX1, NFXL1, NFYA, NFYB, NFYC, NGDN, NGLY1, NGRN, NHERF1, NHLH1, NHLRC1, NHLRC3, NHP2, NIBAN2, NIBAN3, NICN1, NID1, NID2, NIFK, NIM1K, NIN, NIP7, NIPA2, NIPAL1,
NIPAL3, NIPBL, NIPSNAP3A, NIPSNAP3B, NISCH, NIT1, NKAIN2, NKD1, NKG7, NKTR, NKX2-3, NKX2-6, NKX3-1, NKX3-2, NKX6-1, NLGN4X, NLK, NLRP1, NLRP11, NLRP14, NLRP2, NLRP4, NLRX1, NME7, NMNAT1,
NMRAL1, NMRK1, NMT1, NNT, NOA1, NOAZFP, NOC3L, NOC4L, NOCT, NOD2, NOL12, NOL4, NOL6, NOL8, NOLC1, NONO, NOP16, NOP56, NOP58, NOP9, NOPCHAP1, NOVA1, NOVA2, NOX5, NPAT,
NPC2, NPHP4, NPM1, NPRL2, NPTN, NPTX2, NQO1, NQO2, NR1D1, NR1D2, NR2C2, NR2C2AP, NR2F1, NR3C1, NR3C2, NR4A2, NR4A3, NR6A1, NRARP, NRBF2, NRBP1, NRDC, NRDE2, NRGN, NRIP3,
NRN1, NRN1L, NRSN1, NRSN2, NRXN2, NRXN3, NSD1, NSD2, NSD3, NSDHL, NSFL1C, NSG2, NSMCE1, NSMCE2, NSMCE4A, NSMF, NSUN3, NT5C2, NT5C3A, NT5C3B, NT5DC1, NT5DC2, NT5DC3, NT5E, NTAQ1,
NTPCR, NTRK1, NUAK2, NUB1, NUBP2, NUBPL, NUCB1, NUCB2, NUCKS1, NUCLEOLIN, NUDC, NUDCD1, NUDCD2, NUDCD3, NUDT13, NUDT15, NUDT16, NUDT16L1, NUDT16L2P, NUDT18, NUDT19, NUDT2, NUDT21, NUDT22, NUDT9,
NUF2, NUFIP1, NUFIP2, NUMA1, NUMB, NUMBL, NUP133, NUP153, NUP155, NUP160, NUP210, NUP214, NUP37, NUP42, NUP43, NUP58, NUP62, NUP62CL, NUP88, NUP93, NUP98, NUS1, NUSAP1, NUTF2, NVL,
NXPE3, NXPH4, NXT1, NXT2, OARD1, OAS1, OAT, OAZ1, OBI1, OCEL1, OCIAD1, ODAD1, ODAD3, ODC1, ODF1, ODF2, ODF2L, ODR4, OGA, OGDH, OGFOD1, OGFOD2, OGG1, OGT, OIP5,
OIP5-AS1, OLA1, OLIG2, OLMALINC, ONECUT2, OPA1, OPA3, OPN3, OR10H2, OR10J5, OR12D2, OR14C36, OR2F2, OR51Q1, OR52A1, OR52K2, OR6T1, OR9A4, ORAI1, ORAI3, ORC1, ORC2, ORC3, ORC4, ORC6,
ORMDL1, ORMDL2, ORMDL3, OS9, OSBP, OSBPL1A, OSBPL2, OSBPL3, OSBPL6, OSBPL9, OSCP1, OSER1, OSGEP, OSGIN2, OSM, OSR2, OSTC, OSTF1, OSTM1, OTOAP1, OTOL1, OTUB2, OTUD5, OTUD6A, OTUD6B,
OTULIN, OTULINL, OTX1, OXCT1, OXLD1, OXNAD1, OXSM, OXSR1, P2RX6, P2RX6P, P2RY1, P2RY10, P2RY11, P3H1, P3H3, P4HA1, P4HB, PA2G4, PA2G4P4, PAAF1, PABIR1, PABIR2, PABIR3, PABPC1, PABPC1L,
PABPN1, PACRGL, PACS2, PACSIN2, PADI2, PADI3, PAF1, PAFAH1B2, PAFAH1B3, PAFAH2, PAGE4, PAGR1, PAH, PAICS, PAIP1, PAIP2B, PAK1, PAK2, PAK4, PALB2, PALD1, PALM2AKAP2, PALS1, PAN2, PANK1,
PANK2, PANK3, PANX1, PAPPA2, PAPSS1, PAQR4, PAQR8, PARD6A, PARD6B, PARP1, PARP11, PARP15, PARP16, PARP3, PARP6, PARPBP, PARS2, PARVA, PARVG, PASD1, PASK, PATL1, PATZ1, PAX3, PAX8,
PAXBP1-AS1, PAXIP1, PAXX, PBDC1, PBRM1, PBX1, PBX3, PBX4, PBXIP1, PC, PCARE, PCBD2, PCBP2, PCCA, PCCB, PCDH10, PCDH12, PCDH17, PCDH18, PCDH9, PCDHA8, PCDHGB7, PCDHGC3, PCF11, PCGF1,
PCIF1, PCK2, PCLAF, PCM1, PCMTD1, PCNA, PCNA-AS1, PCNP, PCNT, PCNX3, PCNX4, PCP4L1, PCSK4, PCSK7, PCTP, PCYOX1L, PCYT1A, PCYT2, PDAP1, PDCD10, PDCD11, PDCD1LG2, PDCD2, PDCD4, PDCD5,
PDCD6, PDCD7, PDCL, PDE1A, PDE4A, PDE6D, PDE7A, PDE7B, PDE8A, PDE8B, PDF, PDGFRB, PDHA1, PDHB, PDHX, PDIA3, PDIA4, PDIA6, PDIK1L, PDK2, PDK3, PDK4, PDLIM4, PDLIM7, PDP1,
PDP2, PDPK1, PDS5B, PDX1, PDXK, PDXP, PDZD11, PDZD7, PDZD8, PEAK1, PEAR1, PEBP1, PEDS1, PEDS1-UBE2V1, PEF1, PEG10, PELO, PEMT, PER1, PER2, PER3, PET100, PEX1, PEX10, PEX11B,
PEX11G, PEX13, PEX16, PEX19, PEX2, PEX3, PEX7, PFAS, PFDN2, PFKFB2, PFKFB4, PFKM, PFN1, PFN4, PGA3, PGAP2, PGAP3, PGBD4, PGCKA1, PGD, PGK1, PGK2, PGM1, PGM2, PGM3,
PGP, PGPEP1L, PGRMC1, PGRMC2, PHB1, PHB2, PHC3, PHETA1, PHF1, PHF12, PHF13, PHF14, PHF19, PHF20, PHF20L1, PHF2P1, PHF5A, PHF6, PHF8, PHGDH, PHIP, PHKB, PHKG2, PHLPP1, PHOSPHO1,
PHOSPHO2, PHOSPHO2-KLHL23, PHPT1, PHRF1, PHTF2, PHYH, PHYHIP, PI4K2A, PI4K2B, PIAS3, PIAS4, PIBF1, PICALM, PICK1, PIDD1, PIEZO2, PIF1, PIGA, PIGB, PIGF, PIGM, PIGN, PIGO, PIGP, PIGS,
PIGT, PIGV, PIGW, PIGY, PIH1D1, PIK3C3, PIK3CA, PIK3CG, PIK3IP1, PIK3R1, PIK3R2, PIK3R3, PIK3R4, PIKFYVE, PILRB, PIM1, PIM2, PIM3, PIMREG, PIN1, PIN4, PINX1, PIP4K2B, PIP4K2C, PIP4P1,
PIP5K1A, PIP5K1C, PIP5KL1, PIR-FIGF, PISD, PITPNB, PITPNC1, PITPNM1, PITRM1, PITX3, PIWIL2, PJA2, PJVK, PKM, PKMYT1, PKN2, PKNOX1, PKP2, PKP4, PLA2G15, PLA2G3, PLA2G6, PLAA, PLAAT3, PLAC8,
PLAG1, PLAGL1, PLAGL2, PLAU, PLCG1, PLCG2, PLCL1, PLCL2, PLCXD1, PLCXD2, PLD1, PLD3, PLD6, PLEK2, PLEKHA1, PLEKHA3, PLEKHA8, PLEKHF1, PLEKHF2, PLEKHG2, PLEKHG7, PLEKHH2, PLEKHH3, PLEKHJ1, PLEKHO2,
PLEKHS1, PLGRKT, PLIN3, PLIN5, PLK1, PLK3, PLK4, PLOD2, PLOD3, PLPBP, PLPP1, PLPP5, PLPP6, PLPP7, PLPPR4, PLS3, PLSCR1, PLSCR2, PLTP, PLXNB3, PM20D1, PMEL, PMF1, PMF1-BGLAP, PMFBP1,
PML, PMM1, PMM2, PMS1, PMS2, PMS2P1, PMS2P2, PMS2P3, PMS2P4, PMVK, PNISR, PNKD, PNKP, PNMA1, PNMA8A, PNN, PNO1, PNP, PNPLA1, PNPLA2, PNPLA4, PNPLA7, PNPLA8, PNPO, PNPT1,
PNRC1, PNRC2, POC1A, POC5, PODNL1, PODXL2, POFUT1, POFUT4, POGLUT2, POGZ, POLA1, POLA2, POLD2, POLD4, POLDIP2, POLDIP3, POLE3, POLG, POLG2, POLH, POLI, POLL, POLM, POLR1A, POLR1B,
POLR1C, POLR1D, POLR1E, POLR1G, POLR1H, POLR2A, POLR2B, POLR2E, POLR2G, POLR2I, POLR2K, POLR2M, POLR3A, POLR3C, POLR3D, POLR3F, POLR3G, POLR3GL, POLR3H, POLR3K, POLRMT, POMT2, POP1, POP5, POR,
PORCN, POT1, POU2F1, POU3F1, POU3F2, POU3F3, PPARA, PPARD, PPAT, PPCDC, PPCS, PPFIA1, PPFIA3, PPFIBP1, PPFIBP2, PPIA, PPIB, PPIE, PPIF, PPIH, PPIL1, PPM1B, PPM1D, PPM1H, PPM1K,
PPM1M, PPME1, PPOX, PPP1CB, PPP1R12A, PPP1R12B, PPP1R12C, PPP1R13B, PPP1R13L, PPP1R15B, PPP1R16B, PPP1R1C, PPP1R21, PPP1R3B, PPP1R3C, PPP1R3D, PPP1R3E, PPP1R3F, PPP1R7, PPP1R9B, PPP2CA, PPP2R1A, PPP2R3B, PPP2R3C, PPP2R5A,
PPP2R5B, PPP2R5C, PPP2R5D, PPP2R5E, PPP3CA, PPP3CA-DT, PPP3CB, PPP3R1, PPP4R3A, PPP4R3B, PPP4R4, PPP5C, PPP6R3, PPRC1, PPT1, PPWD1, PQBP1, PRAC1, PRAC2, PRADC1, PRAF2, PRAME, PRC1, PRCC, PRCP,
PRDM10, PRDM10-DT, PRDM4, PRDM9, PRDX3, PRDX5, PRDX6, PRELID2, PRELID3A, PRELID3B, PRH1-PRR4, PRICKLE4, PRIM1, PRKACA, PRKAR1A, PRKAR2A, PRKCB, PRKCI, PRKCQ, PRKCSH, PRKCZ, PRKD2, PRKDC, PRKRA, PRMT1,
PRMT3, PRMT5, PRMT7, PRMT9, PRNP, PROB1, PROCA1, PRORP, PROS1, PROSER1, PROSER2, PROSER3, PRP4K, PRPF19, PRPF3, PRPF31, PRPF38A, PRPF38B, PRPF40A, PRPF40B, PRPF8, PRPS1, PRPSAP2, PRR11, PRR12,
PRR13, PRR14, PRR19, PRRC1, PRRT2, PRSS3, PRSS41, PRTFDC1, PRUNE1, PRUNE2, PRX, PRXL2A, PRXL2B, PRXL2C, PSAP, PSAT1, PSD, PSEN1, PSENEN, PSIP1, PSKH1, PSMA2, PSMA3, PSMA3-AS1, PSMA4,
PSMA5, PSMA6, PSMB1, PSMB10, PSMB2, PSMB3, PSMB8, PSMC3, PSMC3IP, PSMC4, PSMC6, PSMD10, PSMD11, PSMD14, PSMD3, PSMD4, PSMD5, PSMD7, PSME2, PSME3, PSME3IP1, PSMG1, PSPH, PSPN, PSRC1,
PSTK, PTAFR, PTAR1, PTBP1, PTCD2, PTCD3, PTCH2, PTDSS2, PTEN, PTGER4, PTGS2, PTK2, PTK2B, PTK6, PTMA, PTMS, PTOV1, PTP4A1, PTP4A2, PTPA, PTPDC1, PTPN1, PTPN12, PTPN13, PTPN18,
PTPN23, PTPN4, PTPN6, PTPRCAP, PTPRM, PTPRS, PTRH1, PTRH2, PTS, PTTG1, PTTG1IP, PUM1, PUM3, PURB, PURG, PUS1, PUS10, PUS7, PUS7L, PVT1, PWP1, PWWP2A, PXDC1, PXMP4, PXT1,
PXYLP1, PYCR1, PYCR2, PYCR3, PYDC2, PYM1, QARS, QPCTL, QRICH1, QRSL1, QSER1, QSOX2, QTRT2, R3HDM1, RAB10, RAB11A, RAB11B, RAB14, RAB1A, RAB26, RAB28, RAB29, RAB2B, RAB30, RAB33A,
RAB34, RAB36, RAB38, RAB39A, RAB3A, RAB3GAP1, RAB3GAP2, RAB40B, RAB40C, RAB43, RAB4B, RAB4B-EGLN2, RAB5A, RAB5B, RAB5C, RAB5IF, RAB6A, RAB8A, RAB8B, RABEP2, RABGAP1, RABGEF1, RABGGTB, RABL3, RAC1,
RAC2, RACGAP1, RAD1, RAD17, RAD18, RAD21, RAD21-AS1, RAD23B, RAD50, RAD51, RAD51AP1, RAD51AP2, RAD51B, RAD52, RAD54B, RAD54L, RAD9A, RAD9B, RAE1, RAET1G, RAET1K, RAI1, RAI14, RALA, RALB
